superficial stratum of r1BI
Mus musculus (genes given as human orthologs), Harmonizome dataset Allen Brain Atlas Adult Mouse Brain Tissue Gene Expression Profiles

Set type: tissue
Association: gene-tissue associations by differential expression of gene across tissues
Measurement: gene expression by in situ hybridization

High expression (1644):
BPIFB6, GPX5, NEUROG3, GNB1L, ABCC12, KYAT1, ARHGAP23, BMAL2, MSLN, VWA1, GYS1, WFDC8, DCDC2, MRPL21, LAMC1, LOC100129520, VAV1, BICRA, WDR46, FAM171A2, PEX16, MTRR, SUV39H2, B3GNT8, DNAAF11,
CD74, CPT1B, TNFRSF17, NTMT1, MYLK, HINT3, MARVELD2, THBD, STYXL1, HMG20B, NKAIN4, TALDO1, ITIH5, HEMK2, NUP42, NFYC, PROP1, CD247, CCN2, FBXL4, EMC6, SLC22A6, NANP, ORC1, DBT,
TTLL12, TMEM63A, LRFN3, RAB8A, WDFY3, MFSD2A, RHOG, NDRG1, PMS1, STIM1, GALK1, SCP2, COL1A2, CDC42EP1, P2RY10, HTR3B, TLCD4, KIF2C, PLOD1, TMED9, NFU1, PHF14, PPRC1, TTYH2, ASF1B,
FOXF1, PPIH, EEIG1, POLE3, MYOC, ACTC1, NDUFB4, CCL22, BCO1, RIDA, CSHL1, NHSL1, DNAJC24, PLA2G15, ZBTB11, RBM12, AVPR2, PRSS23, PRDX1, PNPLA2, PLD2, C1QTNF2, BPGM, C19orf81, CDC73,
D2HGDH, KATNIP, AIF1L, DMAP1, NUDCD1, CSRNP1, LPAR1, SCARB2, SLC28A2, TRIM68, CFAP68, SLAMF7, IAPP, UBE2G2, FGD6, BCS1L, ARF6, TMEM71, JADE1, MACROD1, ITGB4, VKORC1, DET1, KRT14, FHL5,
GTF2A2, GRHPR, TRIM50, SLC45A1, SKIC3, GRN, LSM4, CPLX4, SEC31A, MMP9, SLC27A3, MAGEA11, H3C15, TMEM267, MORN5, KRT25, PIGN, CYP2E1, NUDT1, POU2AF2, ZFP42, TXNDC16, SLC2A8, LENG1, GNGT2,
VWF, ACSS2, SYNJ1, LMO4, MAGEA10, ZNF569, DES, ANKRD49, RANBP17, ADH7, CD81, TMEM100, SPARC, NCOA2, SNX20, DUOXA1, ITSN1, CDKAL1, NOTCH3, HORMAD1, CPVL, PAICS, SDCBP, PAPLN, TMEM125,
CAMSAP3, HEPACAM2, FTO, ZNF354A, PTGER1, LUC7L, RAB7B, ESCO2, GTF2H1, SLC44A1, TARS1, SAYSD1, XIRP2, BRMS1L, ARRDC5, ABCA12, ZMAT5, DTNB, GFI1, DMRT2, CD209, CRISPLD2, ZBTB1, ALG9, ORMDL3,
G3BP1, SDSL, ZNF2, RAB5B, NDC1, ZHX1, ACTA1, ZNF22, PLEKHO2, GPT, FA2H, TRIM39, ASPN, PCDHGA6, GPX4, LEO1, ENAM, DIABLO, PHF23, QPCT, SLC16A1, RETSAT, NFKB2, ARHGAP4, ADRB2,
GRHL2, GGT1, SPTLC1, HHAT, PHLPP1, PTGDS, ZNF276, DDIT4L, TBL3, SERPINB1, FAM199X, SLC13A3, CRX, MEF2B, HLA-DQA1, PRICKLE3, TREX1, LRRC14B, BORA, HOXD9, PARP12, CCDC106, LRG1, NPHP1, LSM2,
PDGFB, LETMD1, GNGT1, ZNF263, KLHDC3, RNF213, ABHD4, PHLDA2, CNN1, JAK2, ADHFE1, GFPT2, CCNB1, TIMD4, PAFAH2, SPAG1, CARHSP1, SYT15, CCL19, MRPS21, ARSK, AQP4, MEPCE, MRPS35, BBS2,
NAB2, RASSF2, F2, ZNF446, NEK5, SFT2D2, FAM89B, SCYL3, PRSS16, CASKIN2, OLFML3, C1orf198, NADSYN1, SBF1, RGS1, MRPS22, LDOC1, NEDD9, OPN1LW, P2RY13, C2, SASS6, RBM17, PHLDA1, RALGDS,
FBLN1, ADAM9, BMP5, TGM1, KATNBL1, KLKB1, SSC4D, BCAN, TOB2, IK, CFH, FGFR1, MRPL58, DYNC1H1, MVP, SIRT3, ART4, NOX4, CD320, LAMB2, RPAP2, DCPH1, SCNM1, NRG4, DPY19L2,
RPS13, KASH5, AZGP1, MPV17L2, PXMP4, LRRD1, TRAM1, TNFRSF14, DSN1, FMOD, CEP63, ENO4, RAB5A, SMARCA4, FGL2, DNAJC8, BSPRY, MRGPRX1, DNAAF5, TRPT1, MYL9, EAF2, ALDH1A2, MRPL20, S100A16,
BCL2L10, IL21, RPS6KA6, GNMT, CSRP1, HOXC11, GLTP, CCNA1, MATN1, CELA1, IGF2, FLT1, DAAM2, FAABTP, CD200R1, HOXC10, NHERF4, TSPAN8, RPL35A, TMEM184B, ALS2CL, ENOX2, SNU13, PAN3, BTK,
NIPSNAP3A, RUBCNL, GGCX, YIPF4, AHNAK, PLCZ1, PFDN2, HGD, PSAT1, KEL, RBM48, ATP1A2, TMEM64, TBC1D23, KMT5C, GATA2, FBLIM1, DMTF1, ELOVL3, DTX1, HVCN1, P2RY2, SURF6, WNK1, CCL21,
DMRT3, SERPING1, EMILIN2, METAP1D, BEND5, GK2, FBXO2, LITAF, BFSP1, CCN4, MED7, PTGR1, LDLRAD3, MMP11, ACR, NLRP5, MAPKAP1, TXNRD2, KDM2B, WSCD1, GPC6, PACS2, AKR1B10, TMEM39B, ZMAT2,
PROKR2, TGS1, DDO, RBPMS2, TASP1, MCM8, ARHGEF10, CAVIN2, UPK3B, SLC25A23, CMTM5, CXCL16, RRP12, SOX10, GJA1, TIMP3, OSR1, EXOSC3, KBTBD12, VAMP8, SPEF1, C19orf25, OAS1, MDFI, BCL6,
VSIG1, CCDC83, PRR5L, BET1, MGARP, DUSP19, RBBP8, NMRK1, RASIP1, LMBR1L, GTPBP10, PRMT7, DNAJB8, OMA1, DEPTOR, TSLP, XRCC4, RNF40, SPATA16, ANKRD61, NDUFAF1, CTNNAL1, ADAMTS4, SLC26A11, NT5DC1,
ALOX5AP, DERA, SHROOM1, ATG7, HNRNPF, SLC2A1, C1GALT1, HSD17B13, LAIR1, SCAMP3, CDC42EP5, NDE1, YTHDF2, CD8B, FTCD, NRAP, PICALM, GFAP, PGLYRP1, CA14, MTMR9, C1orf174, NME3, TTC3, N4BP2L2,
OSBPL5, STK40, LAP3, TAPBP, KDF1, LSM12, EBP, SLC25A24, MYO1C, BTF3L4, RCBTB2, NAA15, RBM46, SLC10A3, ALG14, EFHD1, NHP2, ITIH2, FMO1, CYP1B1, MTHFD2, SPP1, PYGL, C3, MAGT1,
MDK, JUND, PLEKHG3, PLA2G10, ARRDC1, THBS1, ODAM, PRPH, SLC19A2, AOAH, SYNGR2, PRR14L, ELL, RNASE4, EMP2, MRGPRX3, ERICH6B, POFUT3, ARG1, PHPT1, GLYR1, LMTK3, SLC47A1, FXYD5, MBD4,
FEZ2, IFRD2, CD248, LOC81691, VANGL2, DNAJC15, CCL24, PELO, OSBPL2, S100A14, TMEM25, RFK, TAS1R1, EFCAB5, MTARC1, CD226, FABP5, IRX3, CCN5, GOLT1B, ENPEP, UGT1A3, EPPIN-WFDC6, AMACR, SPTY2D1,
SLC17A2, AKAP10, SH3BP2, HACL1, PLD4, AIRE, FBP2, LRCH4, ADAMTSL5, QKI, SLC22A8, TMEM234, SH2D1A, NPR3, ATF7IP2, PLLP, TCIRG1, POLD2, ALDH1L2, MACROH2A2, SULT1C3, SERPINE1, NHLH1, ABCD1, HDDC3,
CDC14A, SDC4, S1PR3, UBE2A, GPR55, CHAD, PDC, CWC15, DRG1, PRDM4, EPN2, ZFP91, MTMR10, ANLN, CCRL2, ZC3H12A, TCTA, P2RY12, HYCC1, REEP6, ASPDH, PDZK1IP1, TMEM38B, PIK3R6, ITGB5,
ZDHHC9, TIPE1, ARHGDIB, MYPN, REEP4, HAUS8, ZNF436, LOC390937, RAB27A, PPP4C, SLC4A2, PELI3, SLCO1A2, FN1, CMTM8, BAIAP2L1, SEMA4B, TCF21, FKBP11, PRMT2IP, FANCB, ELOF1, MRPL32, GFI1B, IL23A,
ZNF420, SKIDA1, SHKBP1, HSD3B2, RPS6KA4, ZNF627, TTLL3, SGK2, FGFR4, CEP170B, APBA3, NIBAN1, CDX1, CATSPER3, MYH3, ARHGAP19, BTC, TNFSF14, MS4A6A, TMEM143, NOS2, GPR142, ZCCHC24, SELENOP, ZC2HC1C,
UQCRQ, TLR2, SLC7A5, ICOS, SERPIND1, TMUB1, PARVG, RABEPK, PELI1, EGFL8, PLA2G4B, CDC20, FAM217A, FBXO32, DDHD1, MOBP, CDO1, HTRA3, BPIFB4, DNAH10, TUFT1, ANTXR2, HLA-A, PRMT6, FZR1,
TSG101, TEX55, FOXS1, CCS, LDLRAP1, ZPR1, ELOVL1, HEY2, ACSM3, NUDT2, RAB19, LYZ, CDCP1, NUAK1, RTN2, GZMH, C2CD4A, HSPG2, DAPP1, MGAT1, RNF13, ID3, PDZK1, ZSWIM3, INTS1,
ADH1C, TRMT6, YTHDF3, HCAR2, LYZL6, PRELP, POPDC2, FBXO5, HOXA5, YIPF6, LY6E, CDKL4, MAN2B1, TAF1A, VN1R4, KLHDC8A, UGT2B28, ACTG2, BMP15, RNF139, RASSF9, RNF151, PTN, SPINT4, SLC26A6,
PSMG2, RSBN1L, PDGFRB, VARS1, CLDN11, IGHMBP2, COL5A2, CA3, TWSG1, NAGA, CIAO3, ARL9, MEX3A, RAF1, LDHC, STMN4, TGFB1I1, ARHGAP22, ATXN7, RAB13, F13B, MOSPD1, SHOC1, LMO2, ELMO1,
PIGF, BGN, MZT2A, UGT2A3, PELI2, CRIPTO, SLAIN1, MPPE1, CEACAM20, SOFU1, ZBP1, ZNF770, LAMA5, BCL2L13, IRGC, ANO9, HYCC2, DHDH, MS4A5, ALOX15, UBE4A, BCKDK, CELA2A, TMBIM6, RAD51,
VWA8, CPXM2, ALDH3A1, DPPA4, EYA1, SLC51A, FBXO8, CFTR, C8orf33, HMGCL, PLEKHF2, FGF9, ZPLD1, METTL21A, PACRGL, ACTA2, CANT1, ETFDH, HYLS1, CCDC81, CAPZA3, OCEL1, TREX2, GBP4, CCL17,
ARHGEF2, SYCN, CDCA5, CHIA, DBP, LPO, AAMP, GATM, EGLN2, RUSC1, CLDN18, SLC6A12, HECA, EFEMP2, PMP22, CSNK2A1, MBP, UTS2R, TMEM229A, MYRF, SLC10A7, GPN3, GPAT2, NLRX1, UXT,
WWC2, MMRN1, GHRL, C5orf47, PINX1, MFAP5, CDK2AP1, GCGR, THEM5, HCK, GAMT, HES6, PADI6, IGFBP7, LEFTY1, EMCN, KCTD5, CXCL12, EEA1, PUM3, CHRNB1, NCSTN, RBMX2, RIOK2, ESAM,
MYOG, AADAT, CREB5, LYG1, ARHGAP9, MCRS1, SERPINI2, PRAM1, RNPEPL1, AP4B1, SBNO2, DHRS7C, CYP1A2, SLC13A4, SLC15A2, UBE2F, SYPL1, SLC4A1, VSIG2, ATP1B3, FABP12, MNS1, VIM, FETUB, MAPK6,
PABPC4L, TNFRSF11B, TESPA1, BRWD3, NUP88, KCNJ1, IGFBP5, STAT6, AGTRAP, MS4A7, PAF1, LTB4R, SLC23A1, FGF3, TMEM53, BLMH, C19orf47, SCPEP1, PLEKHM1, DAPK2, NPC1L1, ACCS, NPHS2, C1orf56, SLC26A2,
CD36, PHKB, LAPTM5, VAMP3, PRPF8, PLEKHF1, MYL6, DRP2, SERINC5, ZWILCH, MRPL39, FASTKD5, GJC3, SLC27A4, JAG1, RAB2B, CD47, SERPINA1, CNBD2, PALLD, HAUS1, ESPL1, STX6, SMOC1, ACOT4,
GJB6, SERPINA6, LOC102723903, RAD23B, FANK1, MPLKIP, EIF2B4, RIPPLY3, SLC44A4, NEURL3, ENG, ZFYVE19, C16orf54, NPFFR2, GJA3, TMEM219, WIPI1, IGF2BP3, WDR27, BHLHA15, TSLIG3C, TFPI, DENND2B, PLIN4, FAM13C,
SPATA19, AZI2, CASR, CCNO, HSPB8, CISD2, PSMD10, KAT2B, MPST, FOXRED2, FGR, PPP1R9B, ACER2, APEX2, HSD17B2, EFCAB14, BMP2, ZDHHC13, SSR2, MFNG, GIN1, TMEM253, PPEF1, DTNA, FBXO44,
ZNF780B, EBF2, ECH1, COL1A1, CNGB3, SLC30A8, OLIG2, ACTB, KIF17, SECISBP2L, VAX2, RHOBTB3, LTAP1, PRKCSH, RPP30, TBPL1, ANKS3, OR51E1, POU5F1, IGF2BP1, IL17RB, NUTF2, ADAT2, SLC2A5, SPON1,
NAT1, LINS1, SAG, H1-2, ECT2, ICAM4, PCDHB14, ESRP1, IL38, TJAP1, SLC16A3, FGB, METRNL, ECE1, RAD54L, OCRL, ARHGEF18, RPS27L, NIT2, GCLC, TBC1D10B, MAT1A, PAK2, PIF1, PLAAT3,
FGFBP1, MAK16, RAB31, ANO1, NUMA1, SLC7A11, GYS2, COL9A1, NKG7, CREB3L1, NME6, TNN, BMX, SPRY1, CCNB2, DNA2, CCDC93, PLEKHA1, GPX8, CDH23, TNK1, CSF1, BMP10, APP, LIPN,
CAV1, VSX1, ACOT12, ABCB4, DAAM1, IGFBP6, BRPF3, FANCC, LRRC32, UGP2, MELTF, MAP7, CDC27, UNC119, PDGFD, DBI, PRRG1, TUBB4A, FIBIN, DENND1C, C1S, CYP51A1, DUSP11, GET3, CERS2,
KIAA0040, CARNS1, SMPD2, STMND1, IL36R, GUCA1B, PDHB, EFEMP1, WDR5B, PIGY, LIPE, LPAR6, SFRP4, LZTS2, UACA, SLC44A5, SAXO1, DNASE1L3, GLUL, HOOK3, TAF6L, GSTA3, GTF2F2, EMP3, RHEBL1,
NUBP1, PPP4R1, OR52H1, ANKRD24, GTF2E2, KCNC4, RALGPS2, CCNA2, A4GNT, CYP3A5, OAT, VTN, CREM, ANGPT2, NPC1, CPA2, ICAM1, TMCC3, PTDSS2, TRRAP, SPATA9, STK11IP, BBOX1, PRR5, TMTC4,
LIPM, ZNF790, S100B, TCIM, SCAMP4, CDT1, GARRE1, USP6NL, CCR5, FBN1, KRT17, CREB3L3, SIGLEC10, ARHGAP21, AK3, UNG, KLK3, CCDC198, SYNJ2, CMTM3, ZSCAN22, ITPRIPL1, SSTR1, SDR16C5, ANKH,
FAM178B, CD4, LOXL3, ANXA5, AGXT, DAB2, HLF, MCEMP1, LYZL4, DEPP1, GOLT1A, IDNK, SLC34A1, SELL, TIGD3, TDRD3, EPHX1, ZNF618, MEFV, PPCDC, ZNF334, GPR34, RUFY2, THAP2, PROC,
RPL10, CCDC22, CD14, DCAF17, SOX17, NMI, DRD5, AHCYL2, RNF170, SSH2, PTGFR, H2AZ2, SCAMP2, TXNIP, RNMT, INO80, ZNG1A, RRP36, NFIL3, TMEM97, MEP1A, SUN3, MAPK8IP2, ALKBH5, CTSS,
ARMH1, AEBP1, MBD1, ZNF804B, MYBL1, GNG11, SYTL4, TRIP4, LONRF3, C2orf76, TOP3B, SS18L2, FBP1, TPPP3, UNKL, AP3S1, TGFB1, CD180, CLDN6, MCRIP2, TMA16, NTN3, NMUR1, LOC152586, TPST2,
EVL, TAF13, GUCY2D, QDPR, DLGAP4, CHD4, ALDH1A1, GIMAP4, FAM228A, C2CD4C, FASLG, INTS12, GPN2, TNFRSF1A, PRELID3B, CA5A, GPR65, GNB2, CASP7, BTN1A1, AP2S1, NUDT9, NHERF1, C5AR2, HOXA9,
SMIM19, CALML4, SAMHD1, ALDH1L1, CP, C1QA, HMGCS2, EGFR, FOXD2, C5orf46, PIK3C2B, METTL22, LIAS, ATP6V1B1, CYP11A1, MRC1, TMC1, ANGEL2, HLTF, CD5, CYP4F8, DPF2, CSNK1E, CHRNA10, FPGS,
AKT1S1, ALPG, PGLYRP2, EBI3, SNAPC4, FTSJ1, GET4, TRAF5, STK31, UFSP1, GPRC5B, SIAH3, USP16, EXO5, GULP1, AIMP2, RFTN1, SARDH, TNFRSF19, GRK6, RPL37, MGP, BID, APOC4, MST1,
GNPDA2, SLC25A32, PLPP2, MAN2A1, GPR75, PIK3C2A, PAH, RBP4, EPB41L5, PRKAB1, USP25, NUPR1, CKAP2L, ADAMTS1, CABCOCO1, GFRA4, LOC101929469, MIA2, HTR2A, CCP110, ST6GALNAC4, LRIG1, FARS2, LGALS9B, IL33R,
TOR1B, NOP9, WDHD1, EPCIP, NUP35, OGFOD3, SSPN, OTUD6B, FIMP1, VWCE, SFTPA1, NEUROD4, VILL, CYP39A1, ISYNA1, SERINC3, LBH, UPK1B, HAS1, GSTM4, CRIP1, AOX1, HJV, SERPINA7, GUSB,
KCNJ8, MRGPRG, GTF2I, TSHZ1, SI, CST7, SLC6A6, GAST, ATP1A4, GALNT5, FCGRT, ARHGAP29, MRI1, GLIS1, GLE1, ZNF726, PLEK2, ZNF707, ADIPOQ, ASB11, ERN1, ACRBP, ADAMTS7, TLR6, CCNE2,
MUC13, ASIC5, BUB1, POU2AF1, CYP27A1, PLSCR1, SLC19A1, KIF18A, KDM8, GARIN5B, TATDN1, UBE2T, PDE6D, SNRPB2, UPK3BL1, GPR143, OR1L8, CYP8B1, CLDN8, RASSF6, TFB1M, WWOX, CCDC14, PDCD11, TMEM161B,
RADIL, ABCD4, CBR1, MED27, ARHGEF10L, JARID2, CEP41, EGFL7, PTPN6, PLAC1, AAR2, ERRFI1, SMIM8, NUDT15, SLC7A6OS, PDE6A, MARF1, DOK7, TAGLN2, COXFA4L2, SNED1, SMS, EIF3E, ZBTB25, VMO1,
HTRA2, ACTN4, SP1, RAB39A, ALG8, RPF2, LAMA1, FKBP9, CALML5, METTL18, OR1S1, RBM47, YPEL3, CDCA7, TMEM37, SIPA1L2, CTF1, DNASE2, SOWAHB, ARHGAP17, DKK1, PPP1R14A, MUSTN1, TSPO, CDC50B,
ENPP6, A4GALT, LRRC63, ANXA1, GRIN2D, PWWP2B, ARPC1B, RGS14, TAS2R40, LIPF, DOCK2, COX4I1, COL13A1, KIAA1328, DUOXA2, UBE2M, GSN, EXOSC7, AP1G2, C16orf96, CCDC77, ITPKB, FSTL1, KLHDC9, GPSM1,
GRK1, TFCP2L1, BIK, IL17RD, TSPAN9, COX5A, IFFO2, UPF1, PPP1R14D, VAMP5, FASTKD4, SPCS2, NDUFB3, CD86, ST7, ATP6V0A4, ABCD3, ZNF507, CRABP2, MASP2, GNAS, TRIM31, IFNAR1, ALX1, GJB1,
GBP2, OR10P1, ART5, RMDN2, BMPR1B, MRPS18B, ZNF449, KY, FERRY3, TUT4, SPON2, HOXC8, TMEM17, UBL7, CCR10, CAVIN1, TM4SF4, ALOX12B, CERS5, CSN3, TRAPPC5, PTPMT1, COLEC10, ZC3H4, CAPN9,
MT-ND3, RFC3, F3, SIRT5, RFC4, IL2RA, ZC3H11D, TADA2A, XAB2, HPSE, ITGA10, GARIN2, MPG, CLPSL2, RUNDC1, MCCC2, METTL14, UCP2, CLRN1, INTS9, IL13RA2, RAX, ZKSCAN5, MICALL2, NOTCH2,
NAALAD2, MPO, MRPL1, MRPS5, CPN1, PSKH1, CPA1, FLT4, PIGQ, KIFC1, SFXN1, TAS2R42, UNC13C, ATG4A, C1QC, LHFPL6, ADAD1, SOX6, KLHL24, CNTN2, MAST3, RNF180, OR5A1, ZMPSTE24, LATS1,
LCMT1, ANGPTL3, AARSD1, SYCP2, LRRC71, PLD1, TMEM52B, TTC29, DHRS3, JUN, CIB3, CFAP418, COL12A1, IARS2, FHIT, RALY, TESMIN, COL6A2, ARHGAP30, ZBTB14, DCBLD1, SLC38A7, TRDN, ZFYVE21, CHSY1,
CLIC4, ANAPC13, CDV3, METTL5, CHCHD6, TKTL2, ADI1, TASL, GMFB, TMEM132D, ZNF444, RPS4Y1, MAB21L4, LXN, GFY, GPR6, ZIK1, RBM15B, AFP
